# mucopolysaccharidosis VI

Organism: Rattus norvegicus
Source: Alliance of Genome Resources disease annotations
Evidence codes: IAGP association of genotype and phenotype; IEA electronic annotation; IEP expression pattern

A mucopolysaccharidosis characterized by a deficiency of the lysosomal enzyme N-acetylgalactosamine 4-sulfatase.

Associated genes (4):
- Adamts5 (ADAM metallopeptidase with thrombospondin type 1 motif, 5): marker, IEP PMID:23192728
- Arsb (arylsulfatase B): implicated, IAGP PMID:21887218; IAGP PMID:8575749; IAGP (Arsb<MPR>) PMID:8575749 | implicated via orthology, IEA based on ARSB (Hsa), Arsb (Mmu); IEA based on ARSB (Hsa)
- Tnf (tumor necrosis factor): marker, IEP PMID:21887218
- Tnfsf11 (TNF superfamily member 11): marker, IEP PMID:21887218

Identifier: DOID:12800
Synonyms: ARSB deficiencies; ARSB deficiency; arylsulfatase B deficiencies; Arylsulfatase B Deficiency; deficiency of N-acetylgalactosamine-4-sulfatase; Maroteaux Lamy Syndrome
Parent terms: is a mucopolysaccharidosis
